Organism: Homo sapiens
Source: Harmonizome dataset ESCAPE Omics Signatures of Genes and Proteins for Stem Cells
Set type: PubMedID
Association: gene-PubMedID associations by PubMedID of publication reporting gene signature
Measurement: association by data aggregation

Genes (2164):
AACS, AAR2, AARS2, AASDHPPT, ABCB4, ABCB6, ABCB9, ABCC1, ABCC12, ABCC5, ABCG2, ABHD16A, ABHD4, ABHD5, ABLIM2, ABT1, ABTB3, ACAD11, ACAT2, ACBD5, ACBD6, ACCSL, ACE, ACER3, ACO1,
ACOT1, ACOT2, ACSL6, ACTA1, ACTL6B, ACTN4, ACTR3, ACTR3B, ACVR1, ACVR1B, ACVRL1, ADAM11, ADAM12, ADAM23, ADAM29, ADAM7, ADAMTS13, ADAMTS2, ADAMTS20, ADAP2, ADARB2, ADAT2, ADCK1, ADCY4, ADCY5,
ADCY9, ADCYAP1, ADGRB1, ADGRB3, ADGRG3, ADM, ADPRS, ADRA1A, ADRA2A, ADRA2C, ADRB3, ADRM1, AEBP2, AFAP1L1, AFF1, AFG1L, AGAP1, AGAP2, AGAP3, AGO1, AGO4, AGTPBP1, AGTR1, AHDC1, AHI1,
AHNAK2, AIF1, AIPL1, AK8, AKR1B1, AKR7A2, AKT2, AKT3, ALG2, ALG3, ALK, AMBRA1, AMER3, AMY2B, AMZ2, ANGEL1, ANGPT4, ANGPTL6, ANK1, ANK3, ANKRA2, ANKRD1, ANKRD33B, ANKRD34C, ANKRD40,
ANKS6, ANO4, ANO5, ANP32E, ANXA4, AOC1, AP1B1, AP1G1, AP1S1, AP2M1, AP3B2, AP3D1, APAF1, APBA2, APC2, API5, APLP1, APOM, APOOL, APRT, ARAP1, ARAP3, ARC, ARF4, ARHGAP1,
ARHGAP26, ARHGAP35, ARHGEF1, ARHGEF10L, ARHGEF18, ARHGEF2, ARID1A, ARID5A, ARK2N, ARL4A, ARL6IP6, ARMC7, ARMC8, ARPC1A, ARPC4, ARPP21, ARRB1, ART3, ARTN, ARVCF, ASAP3, ASB1, ASB10, ASB18, ASB3,
ASB8, ASIC1, ASIC2, ASIC3, ASPDH, ASRGL1, ASTN1, ASTN2, ATL1, ATOH1, ATOSB, ATP1A3, ATP2B2, ATP2B4, ATP2C1, ATP5MG, ATP5MJ, ATP5PO, ATP6V0A1, ATP6V0E2, ATP6V1B2, ATP6V1H, ATP7B, ATXN10, ATXN7L1,
AVEN, AXIN2, AZI2, AZIN2, B3GNT1, B4GALNT2, B4GALNT4, BABAM2, BACH1, BACH2, BANF2, BARHL1, BARHL2, BATF2, BCAN, BCKDHB, BCL2, BCL3, BCL9, BCO1, BDH1, BDKRB2, BDNF, BEST2, BHLHE23,
BIK, BLCAP, BLNK, BLOC1S4, BMAL1, BMP2, BMP7, BMPR1B, BNC1, BNIP2, BNIP3, BRD1, BRI3, BRINP2, BRINP3, BRSK2, BSN, BSX, BTBD3, BTBD7, BTBD9, BTG1, BTRC, BUB3, C10orf53,
C11orf87, C11orf91, C14orf180, C14orf39, C16orf78, C18orf54, C19orf25, C19orf67, C1orf216, C1QA, C1QL2, C2CD5, C3orf18, C6orf118, C6orf62, C8orf34, C8orf82, CA1, CA14, CA3, CA4, CABP1, CABP2, CABP7, CACNA1A,
CACNA1B, CACNA1D, CACNA1E, CACNA1G, CACNA1H, CACNA2D2, CACNA2D3, CACNA2D4, CACNG1, CACNG2, CACNG5, CACYBP, CADM1, CADM3, CADPS, CALB1, CALM1, CALM2, CALN1, CAMK1G, CAMK2A, CAMK2B, CAMSAP3, CAND2, CAPN11,
CAPN5, CAPNS1, CAPZA2, CARHSP1, CARMIL2, CARTPT, CASP8AP2, CASP9, CAST, CAVIN4, CBFA2T3, CBLN1, CBLN4, CBY2, CCDC158, CCDC159, CCDC174, CCDC33, CCDC43, CCDC50, CCDC59, CCDC61, CCDC66, CCDC77, CCDC85B,
CCDC91, CCKAR, CCL1, CCL17, CCNC, CCND2, CCNF, CCNH, CCNK, CCNL1, CCNQ, CCR7, CCSER2, CCT8L2, CD177, CD19, CD1D, CD300E, CD37, CD52, CD53, CD86, CDC42EP1, CDC42EP5, CDC7,
CDCA2, CDH12, CDH13, CDH2, CDH20, CDH22, CDH26, CDH3, CDH4, CDH6, CDH7, CDH8, CDHR3, CDK12, CDK18, CDK2AP2, CDK5R1, CDK5R2, CDK5RAP1, CDK8, CDKN1A, CDON, CDYL, CEACAM1, CELF2,
CELF3, CELF4, CELF6, CELSR3, CEMIP, CEP131, CEP68, CEP70, CEP83, CES1, CFAP298, CFAP65, CFP, CHAT, CHCHD3, CHD1L, CHD6, CHGA, CHGB, CHKA, CHL1, CHORDC1, CHPF, CHRD, CHRM3,
CHRM4, CHRNA3, CHRNB2, CHST1, CHST8, CIITA, CIMAP1A, CIMAP1C, CIMAP2, CINP, CIPC, CIT, CITED2, CKAP4, CLBA1, CLEC11A, CLEC4F, CLIP2, CLNK, CLPS, CLRN3, CLSTN2, CLVS1, CLYBL, CMKLR1,
CNGA3, CNNM1, CNNM2, CNOT10, CNOT4, CNPY3, CNRIP1, CNTN2, CNTN3, CNTN6, CNTNAP2, CNTNAP4, COA8, COBL, COL11A1, COL13A1, COL5A3, COL6A6, COL7A1, COMP, COPS2, COPS3, CORO6, COX10, COX6A2,
COX8BP, CPE, CPEB2, CPLX1, CPLX2, CPLX3, CPLX4, CPNE2, CPNE4, CPNE7, CPNE9, CPSF1, CPT1B, CPXM2, CPZ, CRADD, CREG2, CRELD2, CREM, CRH, CRHR1, CRHR2, CRIP2, CRMP1, CROCC,
CRTAC1, CRX, CRY1, CRY2, CRYAA, CRYBA2, CRYBA4, CRYZ, CSF3R, CSMD1, CSNK2A1, CSTF2T, CTBP1, CTDSP1, CTDSP2, CTNNA3, CTNNB1, CTNNBL1, CTNND2, CTTN, CUX2, CWH43, CX3CL1, CXCL10, CXXC5,
CYB5B, CYB5R4, CYB5R5, CYC1, CYGB, CYLD, CYP1B1, CYP24A1, CYP27B1, CYP2E1, CYP3A5, CYP46A1, CYP4F8, CYRIA, DAD1, DAGLA, DALRD3, DAPK1, DAPK2, DBH, DBNDD2, DCLRE1A, DCP1A, DCP1B, DCUN1D4,
DCX, DDAH2, DDX1, DDX20, DDX25, DDX3Y, DDX56, DEF6, DEGS2, DENND2A, DEPDC5, DESI1, DGKG, DGUOK, DHCR7, DHDDS, DHRS7, DHRS7B, DHX32, DHX35, DIABLO, DIAPH3, DICER1, DIPK2A, DIRAS1,
DISP2, DLEU7, DLG4, DLGAP1, DLGAP2, DLGAP3, DLGAP4, DLX4, DMAP1, DMRT1, DMRTA2, DNAAF11, DNAH11, DNAH8, DNAI1, DNAJA3, DNAJB5, DNAJC18, DNAJC6, DNAJC9, DNASE1L3, DNER, DNM1, DNM2, DNM3,
DNMBP, DNMT3A, DOCK2, DOCK4, DOK5, DOT1L, DPF2, DPH2, DPP10, DPP6, DPP9, DPPA2, DPPA3, DPY19L1, DPYSL4, DPYSL5, DRC11, DRC9, DRD1, DRD2, DRD5, DRG2, DSCAM, DTNB, DUSP2,
DYNC1LI1, DYNLL2, DYNLT1, DYNLT2, DYRK1A, DYRK1B, DYRK3, DYSF, E2F2, E2F7, EBF4, EBI3, ECD, ECEL1, ECHDC1, ECPAS, EDA, EDN1, EDN2, EDN3, EEA1, EEF1A2, EEF1B2, EEF2KMT, EEFSEC,
EFCAB6, EFHB, EFL1, EFNA2, EFNB3, EGR1, EGR4, EID2, EIF3D, EIF3K, EIF3M, EIF4ENIF1, EIF4G3, EIPR1, ELAVL2, ELAVL3, ELAVL4, ELFN1, ELFN2, ELMO1, ELOVL2, EMILIN1, ENC1, ENDOV, ENOX1,
ENPP3, ENPP7, ENTPD2, EPB41L3, EPC2, EPCAM, EPHA10, EPHA4, EPHA7, EPHA8, EPM2A, EPN2, EPOP, EPS8L1, EPX, ERC2, ERCC1, ERG, ERICH2, ERICH3, ERMARD, ESPN, ESRP1, ESRRB, ESS2,
ESYT1, ETFB, EVC, EXOC3L1, EXOC4, EXOSC2, EXOSC5, EXTL3, EYA2, F12, FA2H, FADS1, FADS2, FAM114A2, FAM13C, FAM161A, FAM163B, FAM241B, FAM53A, FAM78B, FBXL18, FBXL6, FBXO2, FBXO31, FBXO39,
FBXO41, FBXO7, FBXW11, FBXW7, FCGR1A, FEM1A, FES, FEV, FGD2, FGD3, FGF12, FGF14, FGF18, FGF20, FGF9, FGFBP3, FGG, FHIT, FHL3, FHOD3, FIBP, FIG4, FIGN, FIS1, FITM2,
FIZ1, FKBP10, FLACC1, FLNB, FLRT1, FLRT2, FLT4, FNBP1L, FNDC5, FNTB, FOSB, FOXA2, FOXB1, FOXB2, FOXD1, FOXI2, FOXK1, FOXN3, FOXO6, FOXP4, FSTL4, FSTL5, FTL, FTMT, FUBP3,
FXYD4, FXYD6, FZD10, FZD2, G0S2, GAB3, GABARAPL2, GABRA2, GABRB3, GABRD, GAD1, GAD2, GALK2, GALNT10, GALNT13, GALNT18, GALNT9, GALNTL5, GALR1, GARNL3, GAS6, GAST, GATB, GBX1, GCC1,
GCFC2, GDAP1, GDAP1L1, GDI2, GFI1B, GFM2, GFPT2, GHITM, GHSR, GID4, GIT1, GJA9, GJB5, GLI3, GLRA1, GLRA3, GLRB, GLRX3, GLT1D1, GMEB2, GMNN, GNA13, GNA15, GNAO1, GNAS,
GNB1, GNG2, GNG4, GNG8, GNL1, GNPTG, GNS, GOLGA5, GOLGA7B, GOSR2, GOT2, GP2, GP5, GPAM, GPANK1, GPATCH1, GPATCH2L, GPCPD1, GPIHBP1, GPM6A, GPR12, GPR132, GPR149, GPR153, GPR158,
GPR19, GPR26, GPR4, GPR6, GPRC5B, GPRIN1, GPS2, GPX5, GRAP2, GRB10, GRB14, GRIA2, GRID1, GRIK2, GRIK4, GRIK5, GRIN1, GRIN2A, GRIN2C, GRIP1, GRIP2, GRIPAP1, GRK1, GRK6, GRM1,
GRM4, GRM6, GRP, GSE1, GSPT1, GSX1, GTF2E1, GTF2H2, GTF3C5, GTPBP3, GTSF1L, GUCA2B, GUCY1A1, GUCY1B2, H2AC25, HACD2, HAGH, HAGHL, HAO1, HAP1, HCK, HCLS1, HCN2, HCN3, HCRT,
HDAC4, HELZ, HEMK1, HEPACAM, HES1, HES2, HES3, HHAT, HHATL, HIC1, HID1, HIF1AN, HIGD2A, HIPK3, HIRA, HK2, HK3, HKDC1, HLA-A, HLA-E, HLCS, HLTF, HMBOX1, HMG20A, HMGB1,
HMGB4, HMGN2, HMGN3, HMX1, HNF4A, HNRNPD, HOPX, HPCA, HPD, HRH2, HRH3, HS3ST3B1, HS6ST1, HSD17B12, HSD17B13, HSPA4, HTR1A, HTR3A, HTR5A, HTR6, HUNK, IARS1, ID4, IER3IP1, IFNAR2,
IFNG, IFT22, IFT27, IFT43, IFT56, IFTAP, IGF2BP1, IGFALS, IGFBPL1, IGSF21, IGSF3, IHH, IKBKB, IKBKG, IKZF4, IL10RB, IL11, IL12RB1, IL17RA, IL17RD, IL22, IL27RA, IL3, IL6R, IL7,
ILF3, IMMP2L, INA, INCENP, INF2, INHBB, INPP4A, INPP5F, INSYN1, INTS5, INTS6, INTS8, IP6K2, IPMK, IPO13, IQCB1, IQCF4P, IQCJ, IQSEC1, IQSEC3, IRF2BPL, IRX2, IRX4, ISCA1, ITPR2,
ITPR3, ITPRID2, ITSN1, IWS1, JADE2, JAG2, JAKMIP1, JAM2, JAM3, JCHAIN, JPH2, JPH3, JPH4, JRK, KANK1, KATNA1, KAZALD1, KAZN, KBTBD4, KBTBD8, KCNAB2, KCNB1, KCNC1, KCNC2, KCND3,
KCNH1, KCNH5, KCNH6, KCNIP1, KCNIP2, KCNJ15, KCNJ6, KCNK10, KCNK12, KCNK3, KCNK5, KCNMB2, KCNN4, KCNQ2, KCNRG, KCNS2, KCNT1, KCTD10, KCTD13, KCTD5, KDM5D, KDM7A, KHDRBS3, KIAA0319L, KIAA0513,
KIAA0930, KIAA2013, KIF11, KIF12, KIF13A, KIF5A, KIR3DL2, KIRREL1, KIRREL3, KISS1R, KIZ, KLC1, KLF13, KLF17, KLF3, KLF6, KLF7, KLF9, KLHL7, KLHL8, KLKB1, KMT5B, KMT5C, KNCN, KNOP1,
KPNB1, KPTN, KRABD3, KRT14, KRT76, KRT77, KRT86, KRTAP12-1, KY, L1CAM, L3MBTL4, LAMB3, LAMC3, LAMP5, LARP4B, LBX1, LBX2, LDAH, LEMD1, LEMD2, LEP, LETM2, LETMD1, LGALS3, LGI2,
LGMN, LGR5, LGTN, LHFPL4, LHFPL5, LHX1, LHX2, LHX3, LHX4, LHX5, LIMK1, LIN28A, LIN28B, LIN54, LINGO1, LINGO2, LIPI, LMO1, LMO3, LOC101928991, LOC102288414, LOC728392, LPAR3, LRATD1, LRFN1,
LRFN2, LRFN3, LRIG3, LRIT2, LRP1, LRP11, LRP1B, LRPPRC, LRR1, LRRC15, LRRC4C, LRRC61, LRRN2, LRRN3, LRRTM4, LRTM2, LSG1, LUC7L3, LY6G5C, LY6G6C, LY6H, LYPD4, LYPD6B, LYPLA1, LYSMD3,
LZIC, LZTS2, MACROD1, MACROH2A1, MAD1L1, MADD, MAEA, MAFB, MAGI1, MAMDC2, MAN1B1, MAN2A2, MAN2B2, MAN2C1, MANEAL, MANF, MAP1B, MAP1LC3B, MAP2K4, MAP2K5, MAP3K14, MAP3K7, MAP3K9, MAP4K1, MAPK11,
MAPK1IP1L, MAPK8IP1, MAPK8IP2, MAPKAP1, MAPKAPK2, MAPRE3, MAPT, MARCO, MASP2, MAST1, MAT2B, MATN1, MB21D2, MBP, MC3R, MC4R, MCC, MCHR1, MCPH1, MDGA2, MDH1B, MED10, MED13L, MED18, MED23,
MED27, MEF2D, MEGF11, MELK, METRN, METTL13, METTL2A, MFAP3, MFNG, MGAT3, MGAT5B, MICU1, MIMS2, MINAR1, MKLN1, MKRN2, MMP24, MMS22L, MOB3C, MOBP, MORC1, MOV10, MPLKIP, MPPED1, MPRIP,
MPV17, MPV17L, MRAS, MRM1, MRPL10, MRPL17, MRPL39, MRPL58, MRPS33, MRPS5, MRPS6, MRTO4, MSH6, MSI2, MSL1, MSRA, MSRB2, MSX1, MSX2, MTA1, MTCL1, MTERF2, MTFP1, MTHFS, MTMR14,
MTMR3, MTMR9, MTNR1B, MTOR, MTUS2, MUL1, MUM1, MVB12B, MYCN, MYEF2, MYG1, MYH14, MYH2, MYO16, MYO18A, MYO3A, MYO5B, MYO9B, MYOD1, MYRIP, MYT1, MYT1L, N4BP3, NAA35, NABP2,
NAGPA, NAIP, NALF2, NANOG, NANOS2, NANP, NAPB, NAV1, NAV2, NAXE, NCALD, NCAM1, NCAN, NCBP2, NCK1, NCKAP1L, NCLN, NCOA5, NCR1, NCS1, NDST1, NDUFA12, NDUFAF3, NDUFB3, NDUFS1,
NDUFS3, NEBL, NECTIN1, NECTIN2, NEDD1, NEDD4L, NEDD9, NEFL, NEFM, NEK11, NEK6, NELFB, NELL1, NELL2, NEO1, NEUROD1, NEUROD2, NEUROD4, NEUROG3, NF2, NFAM1, NFASC, NFAT5, NFE2L1, NFIC,
NGDN, NHLRC1, NINJ2, NIPBL, NKAIN3, NKAIN4, NKX3-2, NLK, NLRP14, NLRP4, NLRP5, NMNAT1, NMNAT2, NMS, NMUR2, NOA1, NOS1, NOS2, NPAS1, NPAS4, NPC1, NPC2, NPDC1, NPEPL1, NPHP3,
NPHS1, NPLOC4, NPM2, NPPA, NPPB, NPTX1, NPTX2, NPTXR, NPY2R, NR1D1, NR2C1, NR2E1, NR2F1, NR4A1, NR5A2, NRCAM, NRF1, NRG3, NRIP3, NRSN1, NRXN1, NRXN2, NRXN3, NSA2, NSF,
NSG1, NSL1, NSUN2, NSUN3, NT5C3B, NTM, NTN1, NTRK2, NTRK3, NTSR2, NUCB2, NUDT15, NUDT3, NUDT4, NUP210, NUP43, NUP54, NUPR2, NVL, NWD1, NXNL2, NXPE4, NXPH1, NXPH2, OCLN,
OGDH, OLFM1, OLFM3, OLFM4, OLIG1, OMA1, ONECUT1, ONECUT2, OPRL1, OPRM1, OR13C3, OR1D2, OR2B11, OR9K2, ORC5, ORM1, OS9, OSBP2, OSBPL2, OSBPL3, OSMR, OTOA, OTOG, OTOP3, OTOR,
OTP, OTUD7A, OVCA2, P4HTM, PACRGL, PADI4, PAFAH1B3, PAH, PANK1, PAPOLA, PAQR7, PAQR9, PARD3, PARG, PARM1, PARP1, PARVB, PARVG, PATL1, PAX2, PAX4, PAX7, PAX8, PAXIP1, PBX3,
PCBD1, PCBP3, PCDH1, PCDH17, PCDH7, PCDH8, PCDHA1, PCDHA2, PCDHAC1, PCDHB3, PCDHGA10, PCDHGA5, PCGF5, PCIF1, PCMT1, PCNX4, PCSK1, PCSK2, PDCD6IP, PDE2A, PDE4D, PDE4DIP, PDE5A, PDGFC, PDIA5,
PDLIM4, PDPN, PDSS1, PDYN, PEPD, PEX2, PEX3, PFKM, PGBD5, PGBDF, PGGT1B, PGK2, PGLYRP3, PGLYRP4, PGM1, PHACTR1, PHACTR3, PHF12, PHF2, PHF24, PHKB, PHYHIPL, PIGQ, PIGS, PIGV,
PIK3AP1, PIK3CB, PIK3R1, PIM3, PIP5K1A, PIPOX, PITPNM2, PITPNM3, PITX1, PIWIL1, PJA1, PJA2, PKD1L2, PKDCC, PKNOX1, PLA2G6, PLAT, PLCD4, PLCE1, PLCG2, PLCH2, PLD5, PLEK, PLEKHB2, PLEKHF2,
PLET1, PLOD3, PLPP3, PLPPR1, PLS3, PLTP, PLXDC2, PLXNA1, PLXNA2, PLXNA4, PMAIP1, PMM2, PNMA2, PNPLA3, PODXL, POGK, POLN, POLQ, POLR1B, POLR2B, POLR3B, POLR3K, POMC, POMGNT2, POP5,
POR, POU2F2, POU3F2, POU4F2, PPARGC1B, PPFIA2, PPFIA3, PPIH, PPIP5K1, PPL, PPM1B, PPM1E, PPME1, PPP1R13L, PPP1R16B, PPP1R26, PPP1R3C, PPP2R2C, PPP2R5C, PPP3CA, PPP4R4, PPP6C, PPT2, PRDM1, PRDM16,
PRELID3B, PREX2, PRIMA1, PRKAR2A, PRKCA, PRKCB, PRKCE, PRKCZ, PRKD2, PRKG1, PRM1, PRMT6, PRMT8, PRND, PROC, PRODH, PROM2, PROX2, PRPH2, PRR14, PRR5L, PRRC2A, PRSS27, PSD, PSD2,
PSD3, PSMB2, PSMD11, PSMF1, PSMG3, PTEN, PTF1A, PTGES, PTGIS, PTGR2, PTHLH, PTK2B, PTPN11, PTPRD, PTPRF, PTPRM, PTPRN, PTPRN2, PTPRR, PTPRT, PTPRU, PURA, PUS3, PUS7L, QKI,
QPCTL, QSOX2, QTRT1, QTRT2, RAB11FIP4, RAB28, RAB33B, RAB35, RAB37, RAB39A, RAB39B, RAB3C, RAB44, RAB4A, RAB5C, RAB7A, RABAC1, RABEP2, RABGAP1L, RAC2, RACGAP1, RACK1, RAD18, RAD51, RAD54L2,
RAF1, RAI2, RALGAPA1, RALGAPA2, RALGPS2, RAMP2, RAP1GAP2, RAPGEF1, RAPGEF6, RARS1, RASGEF1B, RASL10B, RASSF2, RASSF3, RBBP6, RBCK1, RBFA, RBFOX1, RBM19, RBMS3, RBMX, RBMXL2, RBMY1A1, RBP7, RCHY1,
RDH13, RDH16, RDM1, REEP2, RELL2, RELN, RESP18, REST, RETREG1, RETREG3, REXO2, REXO4, RFX4, RFXANK, RGMB, RGR, RGS17, RGS18, RGS20, RGS7, RGS9, RHBDL3, RHBG, RHCG, RHOT1,
RHPN1, RIC3, RIIAD1, RIMS2, RIMS3, RIMS4, RIPPLY3, RLIM, RMND5B, RNASEH1, RND1, RNF125, RNF145, RNF32, RNF38, RNF6, RNPS1, ROBO2, ROM1, ROPN1L, RORA, RPAP3, RPE, RPH3A, RPL13,
RPL14, RPL21, RPL22, RPL26, RPL29, RPL38, RPL7L1, RPLP1, RPP25, RPRM, RPRML, RPS15A, RPS19BP1, RPS21, RPS7, RPTOR, RPUSD4, RRAGC, RTBDN, RTL6, RTN1, RTN2, RTN4R, RTP1, RTTN,
RUFY1, RUNDC3A, RUNX1T1, RXFP2, RXFP3, RXRA, RXRB, RYBP, RYR2, S1PR3, S1PR4, SAG, SALL1, SALL3, SAMD14, SAMD3, SAP30, SARM1, SATB2, SAXO2, SAXO4, SBK1, SC5D, SCAMP5, SCAP,
SCARB2, SCD, SCEL, SCG3, SCGN, SCMH1, SCML2, SCN10A, SCN3B, SCNN1G, SCRT1, SCUBE1, SDHAF1, SDK1, SEC11C, SEC14L1, SEC14L3, SEC16B, SEC22B, SEC23IP, SEL1L, SELP, SEMA4F, SEMA5B, SEMA6A,
SEMA6D, SEMA7A, SENP1, SENP2, SESN2, SETX, SEZ6, SEZ6L2, SF3B5, SFRP2, SFSWAP, SFXN1, SGCB, SGCD, SGCZ, SGPP1, SGSM1, SGTA, SH2D3C, SH2D4B, SH3GL3, SH3PXD2B, SHARPIN, SHFL, SHH,
SHMT1, SHMT2, SHOX2, SHPK, SHQ1, SHROOM3, SIGLEC8, SIK1, SIK2, SIRT7, SIX6, SKAP1, SKOR1, SLC10A7, SLC12A5, SLC12A7, SLC13A3, SLC16A14, SLC16A9, SLC17A6, SLC18A1, SLC1A3, SLC24A5, SLC25A21, SLC25A26,
SLC25A27, SLC25A30, SLC25A33, SLC25A40, SLC26A11, SLC26A4, SLC26A5, SLC26A7, SLC26A9, SLC27A4, SLC28A3, SLC29A1, SLC2A1, SLC2A9, SLC30A5, SLC31A2, SLC32A1, SLC33A2, SLC35B4, SLC35C1, SLC35F3, SLC35F4, SLC35H1, SLC37A3, SLC39A3,
SLC39A4, SLC4A1, SLC4A1AP, SLC4A8, SLC4A9, SLC52A3, SLC5A11, SLC5A5, SLC6A11, SLC6A17, SLC6A5, SLC7A14, SLC8A1, SLC8A2, SLC8A3, SLC9A7, SLC9A8, SLC9A9, SLCO2B1, SLCO4A1, SLCO5A1, SLIT1, SLIT2, SLITRK1, SMAD2,
SMAD5, SMARCAL1, SMARCC1, SMARCD3, SMARCE1, SMIM14, SNAP25, SNCAIP, SNCB, SND1, SNED1, SNPH, SNRK, SNTA1, SNTG1, SNTG2, SNU13, SNURF, SNX1, SNX2, SNX29, SOBP, SOHLH1, SORBS1, SORBS3,
SORCS1, SORCS2, SORCS3, SORL1, SOX1, SP110, SP4, SPACA7, SPAG9, SPATA16, SPATA19, SPATA2, SPATA20, SPATA24, SPATA32, SPATA7, SPATS1, SPDEF, SPG7, SPINK2, SPIRE2, SPNS3, SPOCK1, SPOCK3, SPPL2B,
SPPL2C, SPRED3, SPSB1, SPTBN4, SPTLC3, SRC, SRD5A1, SRM, SRP54, SRPK1, SRRM4, SRXN1, SS18, SSR2, SST, SSTR3, SSTR4, SSU72, SSX9P, ST18, ST3GAL3, ST6GAL1, ST6GALNAC2, ST6GALNAC3, ST6GALNAC5,
ST7, ST8SIA1, ST8SIA3, ST8SIA5, STAB2, STAG1, STAMBP, STAT5B, STC2, STEAP3, STK17B, STK32C, STK35, STK38, STMN1, STMN2, STMN3, STMN4, STOML2, STRA6, STX16, STX18, STX1A, SUCLG2, SUDS3,
SULT4A1, SUOX, SUPT5H, SUPT7L, SVOP, SWT1, SYCN, SYN2, SYNDIG1L, SYP, SYPL2, SYT1, SYT13, SYT14, SYT17, SYT3, SYT4, SYT5, SYT9, TAC1, TAC4, TACSTD2, TADA1, TADA3, TAF1B,
TAFA1, TAGAP, TAMALIN, TAS1R3, TASP1, TBC1D1, TBC1D19, TBC1D2, TBC1D20, TBC1D22A, TBC1D7, TBCB, TBCD, TBCEL, TBK1, TBKBP1, TBL1XR1, TBL2, TBX19, TBX20, TBX21, TBX3, TCAIM, TCERG1, TCERG1L,
TCF20, TCF7, TCL1A, TEAD1, TEF, TEFM, TEKT1, TENM2, TENM4, TERF2IP, TEX101, TEX2, TEX264, TFAP2C, TFAP2D, TFCP2L1, THNSL1, THOC5, THUMPD3, THY1, TIGD3, TIMELESS, TIMM29, TIMM8A, TLE3,
TLK2, TLL1, TLL2, TLR9, TLX1, TM9SF3, TMC1, TMC7, TMCC3, TMCO4, TMED4, TMED9, TMEM106A, TMEM108, TMEM114, TMEM120A, TMEM121, TMEM121B, TMEM126A, TMEM126B, TMEM128, TMEM130, TMEM132D, TMEM132E, TMEM144,
TMEM151A, TMEM151B, TMEM161B, TMEM17, TMEM174, TMEM179, TMEM18, TMEM198, TMEM200A, TMEM222, TMEM232, TMEM242, TMEM40, TMEM41A, TMEM43, TMEM51, TMEM63C, TMEM68, TMEM86B, TMEM98, TMIE, TMPO, TMPRSS13, TMPRSS5, TMTC1,
TNFRSF11A, TNFRSF17, TNFRSF8, TNFSF10, TNNI3K, TNR, TNRC18, TOB2, TOP1, TOP3B, TOR1AIP1, TOR1B, TP53I11, TP53INP1, TP53RK, TP73, TPH2, TPK1, TPP1, TPPP, TPRA1, TPT1, TRAF1, TRAPPC8, TRAPPC9,
TRERF1, TRHDE, TRIM17, TRIM27, TRIM28, TRIM29, TRIM31, TRIM36, TRIM44, TRIM60, TRIM61, TRIM62, TRIM66, TRIM9, TRIP12, TRMT44, TRMT61A, TRPC3, TRPC7, TRPM1, TRPM3, TSEN2, TSGA13, TSKU, TSN,
TSNAX, TSPAN10, TSPAN15, TSPAN17, TSPEAR, TSSK2, TTBK1, TTC14, TTC22, TTC29, TTC39B, TTC39C, TTC4, TTC8, TTI1, TTL, TTLL1, TUBB3, TUBG1, TUBGCP3, TULP4, TUSC3, TWIST2, TWNK, TXNRD1,
TYRP1, TYW1, UBA5, UBASH3A, UBE2E1, UBE2G2, UBE2J2, UBE2S, UBE3B, UTP25, VPS26C, WHRN, YJU2, YJU2B

Gene list: ChIP_REST_18959480
Study: PMID:18959480
